H3C3 (Homo sapiens): relations recorded in curated interaction databases (part 2 of 2)

H3C3 interacts with NCBP1 (BioGRID) [PMID 36089195]; NCBP3 (BioGRID) [PMID 34079125, 36089195]; NCOR1 (BioGRID) [PMID 12840002]; NELFB (IntAct/BioGRID) [PMID 29568061, 36089195]; NEPNP (BioGRID) [PMID 26527279]; NFATC2IP (BioGRID) [PMID 36089195]; NFE2L2 (BioGRID) [PMID 31687081]; NFIA (IntAct/BioGRID) [PMID 29568061]; NFIC (IntAct/BioGRID) [PMID 29568061]; NFRKB (BioGRID) [PMID 36089195]; NHP2 (BioGRID) [PMID 36089195]; NIP7 (IntAct/BioGRID) [PMID 29568061]; NIPBL (BioGRID) [PMID 34079125, 36089195]; NKAPD1 (BioGRID) [PMID 36089195]; NKX2-1 (BioGRID) [PMID 36089195]; NMNAT1 (BioGRID) [PMID 36089195]; NOC2L (IntAct) [PMID 16322561]; NOC3L (IntAct/BioGRID) [PMID 29568061]; NOL4 (BioGRID) [PMID 36089195]; NOL6 (IntAct/BioGRID) [PMID 29568061]; NOL7 (BioGRID) [PMID 36089195]; NOP14 (BioGRID) [PMID 36089195]; NOP2 (IntAct/BioGRID) [PMID 29568061, 36089195]; NOP58 (BioGRID) [PMID 36089195]; NPAT (BioGRID) [PMID 36089195].
H3C3 interacts with NPM1 (IntAct/DIP/BioGRID) [PMID 16107701, 18259216, 20080577, 25349213, 26527279, 29568061 and 1 more]; NR1H4 (BioGRID) [PMID 15471871]; NR2C1 (BioGRID) [PMID 36089195]; NR2C2 (BioGRID) [PMID 30463901, 36089195]; NR3C1 (BioGRID) [PMID 27803151]; NSD1 (BioGRID) [PMID 25494638, 26912663, 34079125, 36089195]; NSD2 (IntAct/BioGRID) [PMID 19481544, 25281560, 25494638, 26912663, 34079125, 34271259 and 1 more]; NSD3 (BioGRID) [PMID 25494638, 26912663, 33361816, 34079125, 34271259, 36089195]; NSL1 (BioGRID) [PMID 36089195]; NSMCE1 (BioGRID) [PMID 36089195]; NSRP1 (IntAct/BioGRID) [PMID 26527279, 29568061]; NUDCD2 (IntAct/BioGRID) [PMID 29568061]; NUMA1 (IntAct/BioGRID) [PMID 29568061, 34079125, 36089195]; NUPR1 (BioGRID) [PMID 32780723]; NUSAP1 (IntAct/BioGRID) [PMID 25281560, 29568061, 34079125, 36089195]; NXF1 (BioGRID) [PMID 29395067]; ORC2 (IntAct/BioGRID) [PMID 29568061, 36089195]; ORC4 (BioGRID) [PMID 36089195]; ORC5 (BioGRID) [PMID 36089195]; OTUD4 (BioGRID) [PMID 26527279]; PABPC1 (BioGRID) [PMID 26527279]; PAF1 (BioGRID) [PMID 22451921]; PAK1 (BioGRID) [PMID 12151336]; PALB2 (BioGRID) [PMID 22193777, 32041954]; PARN (BioGRID) [PMID 29395067].
H3C3 interacts with PARP1 (IntAct/DIP/BioGRID) [PMID 20080577, 20504901, 24463511, 28190768, 29568061, 32937373 and 3 more]; PARP10 (BioGRID) [PMID 15674325]; PARP2 (IntAct/BioGRID) [PMID 25281560, 28190768, 28514442, 33961781]; PAX5 (BioGRID) [PMID 31941781]; PAXIP1 (BioGRID) [PMID 17925232]; PBRM1 (IntAct/BioGRID) [PMID 20368734, 25281560, 26527279, 29568061, 34079125, 36089195]; PCGF1 (IntAct/BioGRID) [PMID 25281560, 36089195]; PCGF6 (IntAct/BioGRID) [PMID 29568061, 36089195]; PCM1 (BioGRID) [PMID 26496610]; PCNA (BioGRID) [PMID 26527279, 33029857]; PCNP (BioGRID) [PMID 26527279]; PCYT1A (BioGRID) [PMID 36089195]; PDHA1 (IntAct/BioGRID) [PMID 29128334]; PDS5A (IntAct/BioGRID) [PMID 29568061, 36089195]; PDS5B (IntAct/BioGRID) [PMID 29568061, 36089195]; PELP1 (BioGRID) [PMID 15456770, 20442285, 20448663]; PES1 (IntAct/BioGRID) [PMID 29568061, 36089195]; PEX1 (IntAct) [PMID 32814053]; PFKFB2 (BioGRID) [PMID 26527279]; PFKFB3 (BioGRID) [PMID 26527279]; PHC1 (BioGRID) [PMID 36089195]; PHC3 (BioGRID) [PMID 36089195]; PHF1 (BioGRID) [PMID 21167174, 29846670]; PHF10 (BioGRID) [PMID 26527279]; PHF12 (BioGRID) [PMID 36089195].
H3C3 interacts with PHF14 (BioGRID) [PMID 36089195]; PHF19 (BioGRID) [PMID 23104054]; PHF2 (BioGRID) [PMID 36089195]; PHF20 (IntAct/BioGRID) [PMID 16415788, 22449972, 33097091]; PHF20L1 (IntAct) [PMID 16415788]; PHF3 (IntAct/BioGRID) [PMID 29568061, 36089195]; PHF5A (BioGRID) [PMID 26527279]; PHF8 (IntAct/BioGRID) [PMID 20208542, 20346720, 20421419, 20531378, 20548336, 20622853 and 2 more]; PHIP (IntAct/BioGRID) [PMID 25281560, 31911655, 34079125, 36089195]; PHKG2 (IntAct) [PMID 26496610]; PIAS1 (BioGRID) [PMID 34537242, 36089195]; PIAS2 (BioGRID) [PMID 36089195]; PIAS4 (BioGRID) [PMID 36089195]; PIGK (BioGRID) [PMID 36089195]; PIKFYVE (BioGRID) [PMID 26157143]; PIN4 (BioGRID) [PMID 36089195]; PINX1 (IntAct/BioGRID) [PMID 25281560, 29568061, 36089195]; PITX1 (BioGRID) [PMID 36089195]; PKM (IntAct) [PMID 24606918]; PMF1 (BioGRID) [PMID 36089195]; PMS1 (BioGRID) [PMID 36089195]; POGZ (IntAct/BioGRID) [PMID 29568061, 36089195]; POLA1 (IntAct/BioGRID) [PMID 29568061, 30104407]; POLD2 (IntAct/BioGRID) [PMID 29568061]; POLD3 (IntAct/BioGRID) [PMID 29568061].
H3C3 interacts with POLDIP2 (IntAct/BioGRID) [PMID 29568061]; POLR1E (BioGRID) [PMID 36089195]; POLR1G (IntAct/BioGRID) [PMID 29568061]; POP1 (IntAct/BioGRID) [PMID 29568061]; POU2F1 (BioGRID) [PMID 36089195]; PPIE (IntAct) [PMID 20541251]; PPIL1 (IntAct/BioGRID) [PMID 29568061]; PPIL2 (IntAct/BioGRID) [PMID 29568061]; PPM1B (BioGRID) [PMID 26527279]; PPM1D (BioGRID) [PMID 23828041]; PPM1G (IntAct/BioGRID) [PMID 29568061]; PPP1CA (BioGRID) [PMID 23828041]; PPP1CB (BioGRID) [PMID 23828041]; PQBP1 (IntAct/BioGRID) [PMID 29568061]; PRC1 (IntAct/BioGRID) [PMID 25281560]; PRDM15 (BioGRID) [PMID 36089195]; PRDM16 (BioGRID) [PMID 30462309]; PRDM2 (BioGRID) [PMID 15964548, 36089195]; PRDM6 (BioGRID) [PMID 16537907]; PRELID3A (BioGRID) [PMID 26527279]; PRIM1 (IntAct/BioGRID) [PMID 29568061]; PRKACB (BioGRID) [PMID 34244791]; PRKCA (BioGRID) [PMID 20228790]; PRKCB (IntAct/DIP/BioGRID) [PMID 20228790]; PRKDC (IntAct/DIP/BioGRID) [PMID 20080577, 20504901, 22404984, 24463511, 26527279, 29568061].
H3C3 interacts with PRKN (IntAct) [PMID 32814053]; PRMT1 (BioGRID) [PMID 22451921]; PRMT5 (BioGRID) [PMID 14559996, 15485929, 15670829, 22231400, 26527279, 35046516]; PRMT7 (BioGRID) [PMID 22231400]; PRPF3 (IntAct/BioGRID) [PMID 26527279, 29568061]; PRPF31 (BioGRID) [PMID 26527279, 36089195]; PRPF4 (BioGRID) [PMID 26527279]; PRRC2A (BioGRID) [PMID 26527279]; PSEN1 (IntAct) [PMID 32814053]; PSEN2 (IntAct) [PMID 32814053]; PSIP1 (IntAct/BioGRID) [PMID 9865721, 26912663, 29568061, 34079125]; PSMB3 (IntAct/BioGRID) [PMID 29568061]; PSMD4 (BioGRID) [PMID 26527279]; PTBP2 (BioGRID) [PMID 36089195]; PTCD3 (IntAct/BioGRID) [PMID 29568061]; PTPN6 (BioGRID) [PMID 35938192]; PUM3 (BioGRID) [PMID 36089195]; PUS7 (IntAct/BioGRID) [PMID 29568061]; PWP1 (IntAct/BioGRID) [PMID 29568061]; PWWP2A (BioGRID) [PMID 36089195]; PWWP3B (BioGRID) [PMID 26912663]; PXN (BioGRID) [PMID 34079125]; QSER1 (BioGRID) [PMID 36089195]; RAB11A (BioGRID) [PMID 37232246]; RAB14 (BioGRID) [PMID 36089195].
H3C3 interacts with RAB3B (BioGRID) [PMID 34079125]; RAC1 (BioGRID) [PMID 19961560, 36089195]; RACGAP1 (IntAct/BioGRID) [PMID 29568061, 34079125, 36089195]; RACK1 (BioGRID) [PMID 20410295]; RAD18 (IntAct/BioGRID) [PMID 24981860, 29568061, 36089195]; RAD21 (IntAct/BioGRID) [PMID 26527279, 29568061]; RAD23A (BioGRID) [PMID 36089195]; RAD23B (IntAct/BioGRID) [PMID 25281560, 36089195]; RAD50 (IntAct/BioGRID) [PMID 26527279, 29568061]; RAD51B (IntAct/HPRD) [PMID 14595808]; RAD54B (BioGRID) [PMID 36089195]; RADX (BioGRID) [PMID 36089195]; RAG1 (BioGRID) [PMID 21256161]; RAI1 (BioGRID) [PMID 36089195]; RALBP1 (IntAct/BioGRID) [PMID 31980649]; RALY (BioGRID) [PMID 24981860, 26527279]; RAN (IntAct/BioGRID) [PMID 21179020, 26527279]; RARA (BioGRID) [PMID 16107701, 18259216, 20080577, 25349213, 26527279, 29568061 and 1 more]; RB1 (BioGRID) [PMID 36089195]; RBBP4 (IntAct/DIP/BioGRID) [PMID 11850410, 14718166, 16622419, 16728976, 19410544, 19410545 and 9 more]; RBBP5 (IntAct/BioGRID) [PMID 29568061, 36089195]; RBBP7 (IntAct/DIP/BioGRID) [PMID 16622419, 19410544, 20080577, 25330109, 26527279, 29263092 and 2 more]; RBM10 (BioGRID) [PMID 26527279]; RBM17 (BioGRID) [PMID 26527279]; RBM25 (BioGRID) [PMID 26527279].
H3C3 interacts with RBM28 (IntAct/BioGRID) [PMID 29568061]; RBM34 (IntAct/BioGRID) [PMID 29568061, 34079125, 36089195]; RBMX2 (BioGRID) [PMID 36089195]; RBPJ (BioGRID) [PMID 36089195, 36129980]; RC3H1 (BioGRID) [PMID 30209976]; RCC1 (BioGRID) [PMID 20347844]; RCC2 (IntAct/BioGRID) [PMID 29568061]; RCHY1 (BioGRID) [PMID 34091597]; RCL1 (BioGRID) [PMID 26527279, 36089195]; RCOR1 (IntAct/BioGRID) [PMID 16079794, 17529991]; RECQL (IntAct/BioGRID) [PMID 25281560, 36089195]; RECQL5 (IntAct/BioGRID) [PMID 25281560, 36089195]; REEP5 (BioGRID) [PMID 34079125]; RET (IntAct/BioGRID) [PMID 26496610]; REXO4 (BioGRID) [PMID 34079125, 36089195]; RFC1 (IntAct/BioGRID) [PMID 25281560, 29568061, 34079125, 36089195]; RFC2 (IntAct/BioGRID) [PMID 29568061, 36089195]; RFC3 (IntAct/BioGRID) [PMID 29568061, 36089195]; RFC4 (IntAct/BioGRID) [PMID 29568061, 36089195]; RFC5 (IntAct/BioGRID) [PMID 29568061, 36089195]; RFX5 (IntAct/BioGRID) [PMID 25281560, 29568061, 36089195]; RFXANK (BioGRID) [PMID 36089195]; RFXAP (IntAct/BioGRID) [PMID 29568061]; RIF1 (IntAct/BioGRID) [PMID 29568061, 34079125, 36089195]; RING1 (BioGRID) [PMID 36089195].
H3C3 interacts with RIOK1 (BioGRID) [PMID 21081503]; RIOX2 (BioGRID) [PMID 31165872, 36089195]; RLF (IntAct/BioGRID) [PMID 25281560, 34079125, 36089195]; RNASEH2A (IntAct/BioGRID) [PMID 29568061]; RNASEH2B (IntAct/BioGRID) [PMID 29568061]; RNASEH2C (BioGRID) [PMID 36089195]; RNF11 (IntAct) [PMID 32814053]; RNF138 (BioGRID) [PMID 32451438]; RNF168 (BioGRID) [PMID 36089195]; RNF169 (IntAct/BioGRID) [PMID 25281560, 36089195]; RNF2 (IntAct/BioGRID) [PMID 29568061, 36089195]; RNF220 (BioGRID) [PMID 36089195]; RNF4 (BioGRID) [PMID 29180619]; RPA1 (BioGRID) [PMID 28107649, 34079125, 36089195]; RPA2 (BioGRID) [PMID 28107649, 34079125]; RPL10 (IntAct) [PMID 26496610]; RPL10A (IntAct/BioGRID) [PMID 29568061]; RPL13 (IntAct/BioGRID) [PMID 29568061]; RPL13A (IntAct/BioGRID) [PMID 29568061]; RPL14 (BioGRID) [PMID 26527279]; RPL17 (BioGRID) [PMID 26527279]; RPL19 (IntAct/BioGRID) [PMID 26527279, 29568061]; RPL24 (BioGRID) [PMID 26527279]; RPL26 (BioGRID) [PMID 26527279]; RPL27 (BioGRID) [PMID 26527279].
H3C3 interacts with RPL27A (BioGRID) [PMID 26527279]; RPL29 (IntAct/BioGRID) [PMID 26527279, 29568061]; RPL3 (IntAct/BioGRID) [PMID 29568061]; RPL31 (IntAct/BioGRID) [PMID 26527279, 29568061]; RPL32 (IntAct/BioGRID) [PMID 26527279, 29568061]; RPL35 (BioGRID) [PMID 26527279]; RPL36 (BioGRID) [PMID 26527279]; RPL36A (IntAct/BioGRID) [PMID 29568061]; RPL37A (BioGRID) [PMID 26527279]; RPL39 (IntAct/BioGRID) [PMID 26527279, 29568061]; RPL5 (IntAct/BioGRID) [PMID 29568061]; RPL6 (BioGRID) [PMID 30598506]; RPL7A (BioGRID) [PMID 26527279]; RPL8 (IntAct/BioGRID) [PMID 29568061]; RPN1 (BioGRID) [PMID 34079125]; RPN2 (BioGRID) [PMID 34079125]; RPP30 (IntAct) [PMID 29568061]; RPS10 (BioGRID) [PMID 26527279]; RPS12 (BioGRID) [PMID 26527279]; RPS14 (BioGRID) [PMID 26527279]; RPS17 (BioGRID) [PMID 26527279]; RPS18 (BioGRID) [PMID 26527279]; RPS20 (BioGRID) [PMID 26527279]; RPS21 (BioGRID) [PMID 26527279]; RPS26 (BioGRID) [PMID 26527279].
H3C3 interacts with RPS27A (BioGRID) [PMID 26527279, 33961781]; RPS28 (BioGRID) [PMID 26527279]; RPS6KA3 (IntAct/BioGRID) [PMID 10436156, 31980649]; RPS6KA5 (BioGRID) [PMID 15010469]; RPS7 (BioGRID) [PMID 26527279]; RPS9 (IntAct/BioGRID) [PMID 29568061]; RRBP1 (IntAct/BioGRID) [PMID 29568061]; RREB1 (BioGRID) [PMID 36089195]; RRP12 (IntAct/BioGRID) [PMID 29568061]; RRP15 (BioGRID) [PMID 36089195]; RRP1B (IntAct/BioGRID) [PMID 29568061, 36089195]; RSBN1 (IntAct/BioGRID) [PMID 29568061]; RSBN1L (IntAct/BioGRID) [PMID 29568061]; RSF1 (IntAct/BioGRID) [PMID 25281560, 28855339, 33961781, 34079125, 34786730, 36089195]; RSL1D1 (IntAct/BioGRID) [PMID 29568061]; RTF2 (IntAct/BioGRID) [PMID 29568061]; RUVBL1 (IntAct) [PMID 24463511, 29643506]; RUVBL2 (IntAct) [PMID 24463511, 29643506]; S100A6 (IntAct/BioGRID) [PMID 29568061]; SAMD1 (BioGRID) [PMID 36089195]; SARNP (IntAct/BioGRID) [PMID 29568061, 34079125]; SART1 (BioGRID) [PMID 26527279]; SATB1 (BioGRID) [PMID 36089195]; SBNO1 (BioGRID) [PMID 36089195]; SCAF11 (BioGRID) [PMID 36089195].
H3C3 interacts with SCMH1 (BioGRID) [PMID 36089195]; SCML2 (BioGRID) [PMID 36089195]; SDAD1 (IntAct/BioGRID) [PMID 29568061]; SENP6 (IntAct/BioGRID) [PMID 29568061]; SENP7 (BioGRID) [PMID 36089195]; SERBP1 (BioGRID) [PMID 26527279]; SET (IntAct/BioGRID) [PMID 15100215, 19358706, 29568061]; SETD1A (BioGRID) [PMID 19410543, 23453808, 23870121]; SETD1B (BioGRID) [PMID 17355966, 23870121]; SETD2 (BioGRID) [PMID 16118227, 27528607]; SETD7 (IntAct/BioGRID) [PMID 11779497, 12540855, 15525938, 16415881, 22403242]; SETDB1 (BioGRID/HPRD) [PMID 11252719, 11791185, 21243721, 32451438]; SETX (BioGRID) [PMID 36089195]; SF3A1 (BioGRID) [PMID 26527279]; SF3A2 (BioGRID) [PMID 26527279]; SF3A3 (BioGRID) [PMID 26527279]; SF3B1 (BioGRID) [PMID 26527279, 29764937]; SF3B2 (BioGRID) [PMID 26527279, 29764937]; SF3B3 (BioGRID) [PMID 26527279]; SF3B5 (BioGRID) [PMID 26527279]; SFMBT1 (BioGRID) [PMID 17599839]; SGF29 (IntAct) [PMID 21685874]; SGO1 (BioGRID) [PMID 36089195]; SGO2 (BioGRID) [PMID 36089195]; SH3GLB1 (IntAct) [PMID 32814053].
H3C3 interacts with SHCBP1 (IntAct/BioGRID) [PMID 29568061]; SHLD3 (IntAct) [PMID 29656893]; SHPRH (IntAct/BioGRID) [PMID 25281560, 28400511, 31434570, 34079125, 36089195]; SIN3A (IntAct/BioGRID) [PMID 29568061, 36089195]; SIN3B (BioGRID) [PMID 36089195]; SIRT1 (BioGRID) [PMID 19270680]; SIRT2 (BioGRID) [PMID 19270680, 19801601]; SIRT3 (BioGRID) [PMID 29136592]; SIRT6 (BioGRID) [PMID 34750509]; SIRT7 (BioGRID) [PMID 16618798]; SKIC8 (BioGRID) [PMID 22451921]; SLAIN2 (BioGRID) [PMID 26527279]; SLC16A11 (IntAct) [PMID 28666119]; SLC7A5 (BioGRID) [PMID 26944194]; SLFN11 (BioGRID) [PMID 33536335, 33863777]; SLX9 (BioGRID) [PMID 36089195]; SMARCA1 (IntAct/BioGRID) [PMID 16728976, 29568061, 34079125, 36089195]; SMARCA2 (BioGRID) [PMID 20011120]; SMARCA4 (BioGRID) [PMID 15616580, 20011120, 26527279, 34079125, 36089195]; SMARCA5 (IntAct/BioGRID) [PMID 11691835, 15616580, 23319141, 29568061, 34079125, 36089195]; SMARCAD1 (BioGRID) [PMID 36089195]; SMARCB1 (IntAct/BioGRID) [PMID 31759698, 36089195]; SMARCC1 (BioGRID) [PMID 26527279, 36089195]; SMARCC2 (IntAct/BioGRID) [PMID 26527279, 29568061, 34079125, 36089195]; SMARCD1 (BioGRID) [PMID 26527279].
H3C3 interacts with SMARCE1 (BioGRID) [PMID 26527279, 36089195]; SMC1A (IntAct/BioGRID) [PMID 26527279, 29568061, 36089195]; SMC3 (IntAct/BioGRID) [PMID 26527279, 29568061, 36089195]; SMC6 (IntAct/BioGRID) [PMID 25281560, 36089195]; SMCHD1 (IntAct/BioGRID) [PMID 25281560, 29568061, 34079125, 36089195]; SMU1 (IntAct/BioGRID) [PMID 29568061]; SNAI1 (IntAct/BioGRID) [PMID 20389281]; SNCA (IntAct/BioGRID) [PMID 32814053, 36634849]; SNRNP70 (BioGRID) [PMID 26527279, 29764937]; SNRPA (IntAct/BioGRID) [PMID 29568061]; SNRPA1 (BioGRID) [PMID 26527279]; SNRPC (BioGRID) [PMID 26527279]; SNRPD2 (BioGRID) [PMID 26527279]; SNRPD3 (BioGRID) [PMID 26527279]; SNRPG (IntAct/BioGRID) [PMID 29568061]; SNW1 (IntAct/BioGRID) [PMID 29568061]; SOX9 (BioGRID) [PMID 36089195]; SPAG7 (IntAct/BioGRID) [PMID 29568061]; SPATS2L (IntAct/BioGRID) [PMID 29568061]; SPDL1 (IntAct/BioGRID) [PMID 29568061]; SPEN (BioGRID) [PMID 34079125, 36089195]; SPHK2 (BioGRID) [PMID 19729656]; SPIN1 (BioGRID) [PMID 26527279]; SPINDOC (BioGRID) [PMID 26527279]; SPTAN1 (BioGRID) [PMID 26527279].
H3C3 interacts with SPTBN1 (BioGRID) [PMID 26527279]; SPTY2D1 (BioGRID) [PMID 33961781]; SQSTM1 (BioGRID) [PMID 34079125]; SRBD1 (IntAct/BioGRID) [PMID 25281560, 36089195]; SRCAP (IntAct/BioGRID) [PMID 24463511, 34079125, 36089195]; SRFBP1 (IntAct/BioGRID) [PMID 29568061]; SRP72 (IntAct/BioGRID) [PMID 29568061]; SRPK1 (BioGRID) [PMID 34079125]; SRRM1 (BioGRID) [PMID 36089195]; SRRM2 (BioGRID) [PMID 26527279]; SRSF7 (BioGRID) [PMID 26527279]; SSB (IntAct/BioGRID) [PMID 29568061]; SSBP1 (BioGRID) [PMID 26527279, 36089195]; SSR1 (BioGRID) [PMID 34079125]; SSRP1 (IntAct/BioGRID) [PMID 15616580, 24463511, 26527279, 28514442, 29568061, 33961781 and 1 more]; STAG1 (IntAct/BioGRID) [PMID 29568061, 36089195]; STAG2 (IntAct/BioGRID) [PMID 29568061, 36089195]; STAU1 (IntAct/BioGRID) [PMID 29568061]; STEEP1 (IntAct/BioGRID) [PMID 29568061, 36089195]; STK36 (BioGRID) [PMID 26527279]; STK38 (BioGRID) [PMID 26527279]; STK38L (BioGRID) [PMID 26527279]; SUMO3 (BioGRID) [PMID 36089195]; SUPT16H (IntAct/BioGRID) [PMID 24463511, 26527279, 28514442, 29568061, 33961781, 35320725 and 1 more]; SUPT20H (IntAct/BioGRID) [PMID 29568061].
H3C3 interacts with SUPT5H (BioGRID) [PMID 33961781]; SUPT6H (BioGRID) [PMID 26527279, 33961781]; SURF4 (BioGRID) [PMID 36089195]; SUV39H1 (IntAct/BioGRID/HPRD) [PMID 10949293, 11242053, 16409643, 16449642, 16858404, 33691908 and 1 more]; SUZ12 (IntAct/BioGRID) [PMID 24457600, 24981860, 34079125, 36089195]; SYNE3 (BioGRID) [PMID 34079125]; TADA2B (IntAct/BioGRID) [PMID 29568061]; TAF1 (IntAct/BioGRID) [PMID 14731392, 20393127, 29568061, 34056863, 36089195]; TAF15 (BioGRID) [PMID 8598932]; TAF1A (BioGRID) [PMID 15136563]; TAF1B (BioGRID) [PMID 15136563]; TAF2 (IntAct/BioGRID) [PMID 29568061]; TAF4 (IntAct/BioGRID) [PMID 26527279, 29568061]; TAF5 (IntAct/BioGRID) [PMID 29568061]; TAF6 (IntAct/BioGRID) [PMID 29568061]; TAF6L (IntAct/BioGRID) [PMID 29568061]; TAF9 (IntAct/BioGRID) [PMID 29568061]; TBL1XR1 (BioGRID) [PMID 36089195]; TBP (IntAct/BioGRID) [PMID 29568061]; TCF20 (BioGRID) [PMID 36089195]; TCOF1 (BioGRID) [PMID 26527279]; TDP2 (IntAct/BioGRID) [PMID 29568061]; TEAD1 (BioGRID) [PMID 36089195]; TECR (BioGRID) [PMID 36089195]; TFAP2A (BioGRID) [PMID 36089195].
H3C3 interacts with THAP7 (BioGRID) [PMID 15561719]; THBS1 (IntAct/BioGRID) [PMID 29568061]; THOC3 (BioGRID) [PMID 36089195]; THRAP3 (BioGRID) [PMID 26527279]; THYN1 (BioGRID) [PMID 36089195]; TIMELESS (BioGRID) [PMID 33961781, 36089195]; TLE3 (BioGRID) [PMID 28689657]; TLK1 (IntAct/BioGRID) [PMID 29568061]; TLK2 (BioGRID) [PMID 24981860]; TMA16 (BioGRID) [PMID 36089195]; TMA7 (IntAct/BioGRID) [PMID 29568061]; TMOD3 (BioGRID) [PMID 26527279]; TMPO (IntAct/BioGRID) [PMID 26527279, 29568061, 36089195]; TOMM70 (IntAct) [PMID 36217030]; TONSL (IntAct/BioGRID) [PMID 25281560, 26527279, 28514442, 29568061, 33961781]; TOP1 (IntAct/BioGRID) [PMID 20504901, 29568061, 34079125, 36089195]; TOP2A (BioGRID) [PMID 20504901, 34079125, 36089195]; TOP2B (BioGRID) [PMID 34079125, 36089195]; TOP3B (IntAct/BioGRID) [PMID 24981860]; TOPBP1 (BioGRID) [PMID 36089195]; TP53BP1 (IntAct/BioGRID) [PMID 16415788, 17190600]; TPM1 (IntAct/BioGRID) [PMID 29568061]; TPR (IntAct/BioGRID) [PMID 29568061]; TPX2 (IntAct/BioGRID) [PMID 29568061, 34079125, 36089195]; TRAF4 (BioGRID) [PMID 35895752].
H3C3 interacts with TRIM21 (BioGRID) [PMID 26527279]; TRIM24 (BioGRID) [PMID 21164480, 29021135, 29129908, 32677374, 34079125, 35332266 and 2 more]; TRIM28 (BioGRID) [PMID 20424263, 35969079]; TRIM29 (BioGRID) [PMID 26095369]; TRIM33 (BioGRID) [PMID 22196728, 36098557, 36430693]; TRIM36 (BioGRID) [PMID 34079125]; TRIM67 (BioGRID) [PMID 36215168]; TRIP12 (BioGRID) [PMID 34079125, 36089195]; TRIR (BioGRID) [PMID 36089195]; TRMT6 (BioGRID) [PMID 36089195]; TRMT61A (BioGRID) [PMID 36089195]; TRRAP (IntAct/BioGRID) [PMID 24463511, 29568061, 36089195]; TRUB1 (BioGRID) [PMID 36089195]; TSHZ3 (BioGRID) [PMID 36089195]; TSPYL5 (BioGRID) [PMID 35772497]; TSR1 (IntAct/BioGRID) [PMID 29568061, 36089195]; TSSK6 (BioGRID) [PMID 15870294]; TTR (IntAct) [PMID 32814053]; TUBA1B (BioGRID) [PMID 36089195]; U2SURP (BioGRID) [PMID 26527279]; UBB (IntAct) [PMID 21179020]; UBE2A (BioGRID) [PMID 24981860]; UBE2K (BioGRID) [PMID 32451438]; UBE2M (BioGRID) [PMID 28581483]; UBE2O (BioGRID) [PMID 36089195].
H3C3 interacts with UBN1 (IntAct/BioGRID) [PMID 24981860, 25281560, 29568061]; UBN2 (IntAct/BioGRID) [PMID 24981860, 25281560, 34079125]; UBR4 (IntAct/BioGRID) [PMID 29568061]; UBR7 (IntAct/BioGRID) [PMID 19410544, 25281560, 26527279, 28514442, 29568061, 30923315 and 4 more]; UBTF (BioGRID) [PMID 34079125, 36089195]; UHRF1 (IntAct/BioGRID/HPRD) [PMID 14993289, 17967883, 22064703, 22096602, 25281560, 29506131 and 12 more]; UHRF2 (BioGRID) [PMID 22064703, 28004105, 29506131, 34766381, 36089195]; UIMC1 (IntAct/BioGRID) [PMID 29568061, 36089195]; UNG (IntAct/BioGRID) [PMID 25281560, 36089195]; USP3 (IntAct/BioGRID) [PMID 25281560]; USP38 (BioGRID) [PMID 33240782]; USP39 (IntAct/BioGRID) [PMID 29568061, 36089195]; USP48 (IntAct/BioGRID) [PMID 25281560, 29568061, 33903120, 36089195]; USP7 (BioGRID) [PMID 32884836]; UTP3 (IntAct/BioGRID) [PMID 29568061]; UTP4 (BioGRID) [PMID 36089195]; VEZF1 (BioGRID) [PMID 36089195]; VPS72 (IntAct) [PMID 24463511]; VRK1 (IntAct/BioGRID) [PMID 25281560, 34079125, 36089195]; WAPL (IntAct/BioGRID) [PMID 29568061, 36089195]; WDR12 (BioGRID) [PMID 36089195]; WDR43 (BioGRID) [PMID 36089195]; WDR5 (IntAct/BioGRID) [PMID 15960974, 16600877, 16829959, 16829960, 16946699, 17041588 and 8 more]; WDR55 (IntAct/BioGRID) [PMID 29568061]; WDR70 (BioGRID) [PMID 36089195].
H3C3 interacts with WDR76 (IntAct/BioGRID) [PMID 25281560, 27248496, 31353912, 36089195]; WDR77 (BioGRID) [PMID 26527279]; WFS1 (IntAct) [PMID 32814053]; WIZ (IntAct/BioGRID) [PMID 29568061, 33961781, 34079125, 36089195]; WWC1 (BioGRID) [PMID 16684779]; XPC (IntAct/BioGRID) [PMID 25281560, 28514442, 33961781, 36089195]; XRCC1 (IntAct/BioGRID) [PMID 29568061, 33961781, 34079125]; XRCC5 (IntAct/DIP/BioGRID) [PMID 20080577, 20504901, 24463511, 26527279, 29568061, 34079125 and 1 more]; XRCC6 (IntAct/DIP/BioGRID) [PMID 20080577, 20504901, 21187428, 24463511, 25281560, 26527279 and 4 more]; YBX3 (BioGRID) [PMID 26527279]; YEATS4 (BioGRID) [PMID 29437725]; YPEL5 (BioGRID) [PMID 26527279]; YWHAB (BioGRID) [PMID 16246723, 25330109]; YWHAE (IntAct/BioGRID) [PMID 16246723, 19766566, 25330109]; YWHAG (BioGRID) [PMID 16246723, 25330109]; YWHAZ (IntAct/BioGRID) [PMID 16246723, 18418070, 19766566, 25330109]; YY1 (IntAct/BioGRID) [PMID 29568061, 36089195]; ZBTB10 (IntAct/BioGRID) [PMID 29568061, 36089195]; ZBTB24 (BioGRID) [PMID 32865561, 36089195]; ZBTB9 (BioGRID) [PMID 36089195]; ZC3H18 (BioGRID) [PMID 36089195]; ZC3H4 (IntAct/BioGRID) [PMID 29568061]; ZCCHC9 (BioGRID) [PMID 36089195]; ZDHHC17 (IntAct/BioGRID) [PMID 24705354]; ZEB2 (BioGRID) [PMID 36089195].
H3C3 interacts with ZFP1 (BioGRID) [PMID 36089195]; ZFP82 (BioGRID) [PMID 36089195]; ZFP91 (IntAct/BioGRID) [PMID 29568061, 36089195]; ZFR (IntAct/BioGRID) [PMID 29568061]; ZHX3 (BioGRID) [PMID 36089195]; ZKSCAN4 (IntAct/BioGRID) [PMID 29568061, 36089195]; ZKSCAN8 (IntAct/BioGRID) [PMID 29568061, 36089195]; ZMAT2 (IntAct/BioGRID) [PMID 25281560, 29568061, 34079125]; ZMYM2 (IntAct/BioGRID) [PMID 29568061, 36089195]; ZMYM3 (BioGRID) [PMID 36089195]; ZMYM4 (IntAct/BioGRID) [PMID 29568061, 36089195]; ZMYND11 (BioGRID) [PMID 26655721, 35705031]; ZMYND8 (BioGRID) [PMID 25593309, 26655721]; ZNF12 (BioGRID) [PMID 36089195]; ZNF131 (BioGRID) [PMID 36089195]; ZNF136 (BioGRID) [PMID 36089195]; ZNF146 (IntAct/BioGRID) [PMID 29568061, 36089195]; ZNF148 (BioGRID) [PMID 36089195]; ZNF174 (BioGRID) [PMID 36089195]; ZNF184 (BioGRID) [PMID 36089195]; ZNF226 (BioGRID) [PMID 36089195]; ZNF24 (BioGRID) [PMID 36089195]; ZNF257 (IntAct/BioGRID) [PMID 25281560]; ZNF280C (BioGRID) [PMID 34079125, 36089195]; ZNF280D (BioGRID) [PMID 34079125, 36089195].
H3C3 interacts with ZNF281 (IntAct/BioGRID) [PMID 29568061, 36089195]; ZNF292 (IntAct/BioGRID) [PMID 29568061, 36089195]; ZNF362 (BioGRID) [PMID 36089195]; ZNF384 (BioGRID) [PMID 36089195]; ZNF462 (BioGRID) [PMID 36089195]; ZNF512 (IntAct/BioGRID) [PMID 25281560, 29568061, 34079125, 36089195]; ZNF512B (IntAct/BioGRID) [PMID 25281560, 29568061, 34079125, 36089195]; ZNF521 (BioGRID) [PMID 31941781]; ZNF638 (IntAct/BioGRID) [PMID 29568061]; ZNF644 (IntAct/BioGRID) [PMID 29568061, 33961781, 34079125, 36089195]; ZNF680 (BioGRID) [PMID 36089195]; ZNF691 (IntAct/BioGRID) [PMID 29568061]; ZNF711 (IntAct/BioGRID) [PMID 25281560]; ZNF780A (IntAct/BioGRID) [PMID 29568061, 36089195]; ZNF8 (BioGRID) [PMID 36089195]; ZNF813 (BioGRID) [PMID 36089195]; ZNF830 (IntAct/BioGRID) [PMID 29568061]; ZNF845 (BioGRID) [PMID 36089195]; ZRANB1 (BioGRID) [PMID 35944360]; ZRANB2 (IntAct/BioGRID) [PMID 29568061]; ZSCAN18 (BioGRID) [PMID 36089195]; ZSCAN21 (IntAct/BioGRID) [PMID 29568061, 36089195]; ZSCAN26 (BioGRID) [PMID 36089195].
H3C3 is affected by double-stranded DNA (IntAct) [PMID 14681455, 21812398, 24311584].
H3C3 is in a complex with ACTB (CORUM) [PMID 17620012]; ASF1A (CORUM) [PMID 14718166, 15664198, 22407294]; ASF1B (CORUM) [PMID 14718166, 15664198]; BANF1 (CORUM) [PMID 17620012]; BANF2 (CORUM) [PMID 17620012]; C1QBP (CORUM) [PMID 17620012]; CDAN1 (CORUM) [PMID 22407294]; CHAF1A (CORUM) [PMID 14718166, 15664198]; CHAF1B (CORUM) [PMID 14718166, 15664198]; CHD4 (CORUM) [PMID 17620012]; CHEK2 (CORUM) [PMID 15664198]; CREBBP (CORUM) [PMID 15607978]; DNTT (CORUM) [PMID 12786946]; DNTTIP2 (CORUM) [PMID 12786946]; DPY30 (CORUM) [PMID 17620012]; EMD (CORUM) [PMID 17620012]; H1-1 (CORUM) [PMID 17620012]; H2AC20 (CORUM) [PMID 12786946]; H2AC4 (IntAct) [PMID 14681455, 21812398]; H2AC8 (IntAct) [PMID 14681455, 21812398]; H2AZ1 (IntAct) [PMID 14681455, 24311584]; H2AZ2 (IntAct) [PMID 14681455, 24311584]; H2BC11 (IntAct) [PMID 14681455, 21812398, 24311584]; H2BC21 (CORUM) [PMID 12786946]; H4C1 (IntAct/CORUM) [PMID 12786946, 14681455, 14718166, 15607978, 21812398, 22407294 and 2 more].
H3C3 is in a complex with H4C11 (IntAct/CORUM) [PMID 12786946, 14681455, 14718166, 15607978, 21812398, 22407294 and 2 more]; H4C12 (IntAct/CORUM) [PMID 12786946, 14681455, 14718166, 15607978, 21812398, 22407294 and 2 more]; H4C13 (IntAct/CORUM) [PMID 12786946, 14681455, 14718166, 15607978, 21812398, 22407294 and 2 more]; H4C14 (IntAct/CORUM) [PMID 12786946, 14681455, 14718166, 15607978, 21812398, 22407294 and 2 more]; H4C15 (IntAct/CORUM) [PMID 12786946, 14681455, 14718166, 15607978, 21812398, 22407294 and 2 more]; H4C16 (IntAct/CORUM) [PMID 12786946, 14681455, 14718166, 15607978, 21812398, 22407294 and 2 more]; H4C2 (IntAct/CORUM) [PMID 12786946, 14681455, 14718166, 15607978, 21812398, 22407294 and 2 more]; H4C3 (IntAct/CORUM) [PMID 12786946, 14681455, 14718166, 15607978, 21812398, 22407294 and 2 more]; H4C4 (IntAct/CORUM) [PMID 12786946, 14681455, 14718166, 15607978, 21812398, 22407294 and 2 more]; H4C5 (IntAct/CORUM) [PMID 12786946, 14681455, 14718166, 15607978, 21812398, 22407294 and 2 more]; H4C6 (IntAct/CORUM) [PMID 12786946, 14681455, 14718166, 15607978, 21812398, 22407294 and 2 more]; H4C8 (IntAct/CORUM) [PMID 12786946, 14681455, 14718166, 15607978, 21812398, 22407294 and 2 more]; H4C9 (IntAct/CORUM) [PMID 12786946, 14681455, 14718166, 15607978, 21812398, 22407294 and 2 more]; HAT1 (CORUM) [PMID 14718166]; HDAC1 (CORUM) [PMID 17620012]; HDAC3 (CORUM) [PMID 17620012]; HES1 (CORUM) [PMID 15607978]; HIRA (CORUM) [PMID 15664198]; HNRNPU (CORUM) [PMID 17620012]; IPO4 (CORUM) [PMID 14718166, 22407294]; KAT2B (CORUM) [PMID 15607978]; LMNA (CORUM) [PMID 17620012]; LMNB1 (CORUM) [PMID 17620012]; LMO7 (CORUM) [PMID 17620012]; MCM2 (CORUM) [PMID 17620012, 26186914].
H3C3 is in a complex with MCM4 (CORUM) [PMID 17620012]; MCM6 (CORUM) [PMID 17620012]; MED4 (CORUM) [PMID 17620012]; NASP (CORUM) [PMID 14718166, 15664198]; NMI (CORUM) [PMID 17620012]; NONO (CORUM) [PMID 15607978]; PARP1 (CORUM) [PMID 15607978]; POLR2A (CORUM) [PMID 15607978]; RB1 (CORUM) [PMID 17620012]; RBBP4 (CORUM) [PMID 14718166]; RBL1 (CORUM) [PMID 17620012]; RBL2 (CORUM) [PMID 17620012]; RCOR1 (CORUM) [PMID 17620012]; SAP130 (CORUM) [PMID 17620012]; SAP18 (CORUM) [PMID 17620012]; SMARCB1 (CORUM) [PMID 17620012]; SMARCC1 (CORUM) [PMID 17620012]; SMARCC2 (CORUM) [PMID 17620012]; SPTAN1 (CORUM) [PMID 17620012]; SRC (CORUM) [PMID 15607978]; SRSF1 (CORUM) [PMID 26186914]; ST13 (CORUM) [PMID 15664198]; TBL1XR1 (CORUM) [PMID 17620012]; TBL1Y (CORUM) [PMID 17620012]; TLE1 (CORUM) [PMID 9334241].
H3C3 is in a complex with TRIM28 (CORUM) [PMID 17620012].